Disease: spondyloepiphyseal dysplasia
Species: Rattus norvegicus
Database: Rat Genome Database disease ontology annotations
Description: An osteochondrodysplasia characterized by skeletal dysplasia mainly involving the spine and proximal epiphyses resulting in shortening of the trunk and limbs.
Identifier: DOID:0112280
Synonyms: SED
Parent terms: is a osteochondrodysplasia
Child terms with annotated genes: spondyloepiphyseal dysplasia with congenital joint dislocations (1); spondyloepiphyseal dysplasia, Holling type (1); spondyloepiphyseal dysplasia Maroteaux type (1); spondyloepiphyseal dysplasia Stanescu type (1); spondyloepiphyseal dysplasia Kimberley type (1); spondyloepiphyseal dysplasia Kondo-Fu type (1); spondyloepiphyseal dysplasia tarda (1); spondyloepiphyseal dysplasia Nishimura type (1); spondyloepiphyseal dysplasia, sensorineural hearing loss, intellectual developmental disorder, and Leber congenital amaurosis (1); spondyloepiphyseal dysplasia congenita (2)
Evidence codes: ISO sequence orthology

Genes annotated directly (8):
- Acan (aggrecan): ISO from ClinVar PMID:25741868
- B3galt6 (Beta-1,3-galactosyltransferase 6): ISO from ClinVar PMID:24033266
- Bnip1 (BCL2 interacting protein 1): ISO from ClinVar PMID:25741868
- Col2a1 (collagen type II alpha 1 chain): ISO from ClinVar PMID:11746045
- Flnb (filamin B): ISO from ClinVar PMID:16752402
- Rab33b (RAB33B, member RAS oncogene family): ISO from ClinVar PMID:25741868
- Rpl13 (ribosomal protein L13): ISO from ClinVar PMID:23956136
- Trpv4 (transient receptor potential cation channel, subfamily V, member 4): ISO from ClinVar PMID:20503319

Further genes annotated to more specific terms (6):
- Mbtps1 (membrane-bound transcription factor peptidase, site 1)
- Mir140 (microRNA 140)
- Chst3 (carbohydrate sulfotransferase 3)
- Nmnat1 (nicotinamide nucleotide adenylyltransferase 1)
- Hapln1 (hyaluronan and proteoglycan link protein 1)
- Trappc2 (trafficking protein particle complex subunit 2)
